# triplex DNA binding (GO:0045142)

Organism: Mus musculus
Source: miEAA, GO Annotations indirect mature

microRNAs (15):
mmu-miR-297a-5p mmu-miR-212-5p mmu-miR-302d-3p mmu-miR-291a-3p mmu-miR-5101 mmu-miR-1983 mmu-miR-295-3p mmu-miR-302a-3p mmu-miR-684 mmu-miR-412-3p mmu-miR-105 mmu-miR-3105-3p mmu-miR-1896 mmu-miR-294-3p mmu-miR-302b-3p
